Organism: Saccharomyces cerevisiae S288C
Source: Gene Ontology annotations
Aspect: biological process
Evidence codes: IBA biological aspect of ancestor; IDA direct assay; IEA electronic annotation; IMP mutant phenotype; ISA sequence alignment; NAS non-traceable author statement; RCA reviewed computational analysis

Genes annotated directly (28):
- AIM33 (cytochrome-b5 reductase): involved in, IBA
- ERG1 (squalene monooxygenase): involved in, IMP PMID:200835; IDA PMID:8358382; IBA; RCA
- ERG10 (acetyl-CoA C-acetyltransferase): involved in, IMP PMID:200835; IDA PMID:5571829; IBA; RCA
- ERG11 (sterol 14-demethylase): involved in, IDA PMID:105731; IMP PMID:200835; IBA; IEA; 1 more
- ERG12 (mevalonate kinase): involved in, IDA PMID:1645230; IMP PMID:200835; IBA; RCA
- ERG13 (hydroxymethylglutaryl-CoA synthase): involved in, IMP PMID:12702274; IMP PMID:6148937; IBA; RCA
- ERG2 (C-8 sterol isomerase ERG2): involved in, IDA; IMP PMID:18459942; IBA; RCA
- ERG20 (bifunctional (2E,6E)-farnesyl diphosphate synthase/dimethylallyltranstransferase): involved in, IMP PMID:1779710; IDA PMID:7908830; RCA
- ERG24 (delta(14)-sterol reductase): involved in, IMP PMID:1394506; IMP PMID:1418625; IMP PMID:8125337; IBA; 2 more
- ERG25 (methylsterol monooxygenase): involved in, IDA PMID:12880870; NAS PMID:32679672; IMP PMID:8552601; IDA PMID:8663358; 2 more
- ERG26 (sterol-4-alpha-carboxylate 3-dehydrogenase (decarboxylating)): involved in, NAS PMID:32679672; IDA PMID:9811880; IBA; IEA; 1 more
- ERG27 (3-keto-steroid reductase): involved in, IMP PMID:10535978; NAS PMID:32679672; IBA; RCA
- ERG28 (Erg28p): involved in, IMP PMID:10929718; IDA PMID:11160377; IDA PMID:12119386; IMP PMID:29319811
- ERG29 (Erg29p): involved in, IMP PMID:23892078; IMP PMID:29773647
- ERG3 (C-5 sterol desaturase): involved in, IMP PMID:1864507; IBA; RCA
- ERG4 (delta(24(24(1)))-sterol reductase): involved in, IMP PMID:8125337; IBA; RCA
- ERG5 (C-22 sterol desaturase): involved in, IDA PMID:8543054; IMP PMID:8635732; IBA; RCA
- ERG6 (sterol 24-C-methyltransferase): involved in, IMP PMID:2677674; IMP PMID:6363386; IBA; IEA; 1 more
- ERG7 (lanosterol synthase ERG7): involved in, IDA PMID:12842197; IMP PMID:200835; IBA; IEA; 1 more
- ERG8 (phosphomevalonate kinase): involved in, IDA PMID:1846667; IMP PMID:200835; IBA; RCA
- ERG9 (bifunctional farnesyl-diphosphate farnesyltransferase/squalene synthase): involved in, IMP PMID:1807826; IMP PMID:200835; IDA PMID:8323279; IBA; 2 more
- HMG1 (hydroxymethylglutaryl-CoA reductase (NADPH) HMG1): involved in, IDA PMID:3526336; IMP PMID:9292983; IBA; RCA
- HMG2 (hydroxymethylglutaryl-CoA reductase (NADPH) HMG2): involved in, IBA; RCA; ISA PMID:3526336
- IDI1 (isopentenyl-diphosphate delta-isomerase IDI1): involved in, IDA PMID:2681212; RCA
- MCR1 (cytochrome-b5 reductase): involved in, IDA PMID:10622712; IBA
- MVD1 (diphosphomevalonate decarboxylase MVD1): involved in, IDA PMID:8626466; RCA
- NCP1 (NADPH--hemoprotein reductase): involved in, IMP PMID:9468503; IEA
- PGA3 (cytochrome-b5 reductase): involved in, IBA

Complexes and other annotated entities (1):
- ERG25-ERG26-ERG27 ergosterol biosynthesis complex: involved in, NAS PMID:32679672

GO term: ergosterol biosynthetic process
The chemical reactions and pathways resulting in the formation of ergosterol, (22E)-ergosta-5,7,22-trien-3-beta-ol, a sterol found in ergot, yeast and moulds.
Identifier: GO:0006696
Synonyms: ergosterol anabolism; ergosterol biosynthesis; ergosterol formation; ergosterol synthesis
Parent terms: is a ergosterol metabolic process; is a sterol biosynthetic process; is a phytosteroid biosynthetic process; is a secondary alcohol biosynthetic process
